CTCF GM12869 HG19
Homo sapiens, ChEA3, ENCODE ChIP-seq library

Content: genes bound by the factor in one ENCODE ChIP-seq experiment

Putative targets (1667):
AAAS, AADAT, AANAT, AARS2, ABCA15P, ABCA17P, ABCA2, ABCA3, ABCC10, ABCC3, ABCD4, ABHD3, ABHD6, ABHD8, ABLIM3, ABR, ACAT1, ACBD3, ACBD7, ACCS, ACKR3, ACOT13, ACTL8, ACTR10, ADAM17,
ADAM22, ADAP1, ADCK5, ADORA2B, ADPRS, ADSS2, AFF1, AGAP2, AGAP2-AS1, AGFG1, AGO1, AGPS, AHCTF1, AHI1, AHI1-DT, AIF1L, AKAP1, ALCAM, ALDH3A2, ALDH5A1, ALG10, ALG13, ALG5, ALG6, ALKBH2,
ALKBH4, ALKBH5, ALOXE3, ALPL, AMDHD1, AMFR, ANAPC2, ANK3, ANKRD13D, ANKRD18DP, ANKRD2, ANKRD20A11P, ANKRD20A5P, ANKRD31, ANKRD44, ANKRD46, ANKRD52, ANKRD6, ANKRD63, ANKS6, ANO3, ANP32B, ANTXR1, ANXA2P2, ANXA7,
AP2A2, AP3M2, AP4B1, AP4E1, APBA3, APBB1IP, APBB2, API5, AQP3, AQR, ARAP2, ARF4, ARF6, ARFGEF2, ARG2, ARHGAP11A, ARHGAP21, ARHGAP22, ARHGAP5, ARHGDIA, ARIH2, ARL2, ARL2-SNX15, ARL4A, ARL8B,
ARMC10, ARMC5, ARPC1A, ARPC3, ARPP19, ARSA, ARSK, ARV1, ASAP3, ASB6, ASB8, ASF1A, ATAD2B, ATG16L1, ATG16L2, ATL3, ATMIN, ATN1, ATOX1, ATP5ME, ATP5MK, ATP6V0B, ATP6V0D1, ATP6V1C1, ATP6V1D,
ATP6V1G2, ATP7A, ATXN7L1, AUH, AXIN1, B3GALT4, B3GLCT, B4GALNT1, BACE2, BACH2, BAG1, BAHD1, BAK1, BBS10, BBS12, BBS5, BCAR3, BCAS4, BCL2L1, BCR, BCRP2, BDH2, BECN1, BEND3, BICRA,
BIRC2, BLM, BMP2, BNIP1, BNIP3L, BOD1L1, BOLA3, BOLA3-DT, BOLL, BPGM, BRD7, BRD9, BRWD1, BTBD1, BTBD17, BTBD6, BUD13, C1QBP, C1QL4, C1R, C1RL, C2CD4A, CA13, CAB39, CAB39L,
CABP1, CAD, CADM1, CALB2, CAMK2D, CAMK4, CAMLG, CAMTA2, CAPN5, CAPZA2, CARM1, CARMIL2, CARS2, CASK, CASP3, CASP7, CASTOR3P, CATSPERD, CATSPERG, CBLN2, CBR4, CC2D1B, CCBE1, CCDC142, CCDC144A,
CCDC144BP, CCDC149, CCDC163, CCDC59, CCDC6, CCDC63, CCDC69, CCDC7, CCDC83, CCND1, CCNF, CCNJ, CCPG1, CCR1, CCZ1, CCZ1B, CD274, CD38, CD80, CD82, CD8A, CDC123, CDC27, CDC37L1, CDC42BPG,
CDC42SE1, CDC73, CDCA8, CDH2, CDK17, CDKN2A, CDKN2B-AS1, CDS2, CEBPA, CEBPB, CELF1, CELF5, CENPV, CEP120, CEP135, CEP20, CEP57L1, CERCAM, CERKL, CES3, CETN4P, CFAP251, CFAP58, CGB1, CGRRF1,
CHAC2, CHAMP1, CHD1L, CHD9, CHEK2, CHGB, CHMP5, CHMP6, CHRNA7, CHST11, CIAO3, CIB2, CIDEB, CILK1, CISD3, CITED2, CITED4, CLCF1, CLDN1, CLDN6, CLOCK, CLTB, CLU, CLUHP3, CLUL1,
CMC1, CMTM4, CNIH1, CNNM3, CNNM4, CNOT7, CNR1, COCH, COG2, COG8, COIL, COL6A4P1, COL8A2, COMMD8, COMTD1, COPE, COQ10A, COQ10B, CORO1C, COX15, COX6A1, CPE, CPEB3, CPNE3, CPNE4,
CPSF1, CRACR2A, CRBN, CREB1, CREB3L4, CREBBP, CREG2, CREM, CRLF3, CRYBB2P1, CSDE1, CSK, CSNK1G2, CSPP1, CT45A6, CT62, CTNNB1, CTPS1, CTR9, CUL5, CUX1, CYB561D1, CYP2U1, CYP4V2, CYP7B1,
CYRIB, DAGLA, DAPK2, DBNDD1, DCBLD1, DCLRE1B, DCP1B, DCTN1, DDAH2, DDOST, DDX18, DDX20, DDX46, DDX47, DDX6, DEF6, DEF8, DENND1B, DENND3, DENND4B, DENND6B, DENR, DERA, DET1, DFFB,
DGAT2, DGKD, DHRS13, DHRS4L1, DHRS7, DHX34, DIP2B, DIRC3, DMAC2, DNAH7, DNAJC11, DNAJC25, DNAJC25-GNG10, DNLZ, DNM1, DNM1L, DNMT3A, DNMT3B, DOC2GP, DOCK6, DOCK9, DOP1A, DPH2, DPH7, DPP8,
DPY19L1, DRAM1, DRC2, DTD1, DTWD2, DUSP11, DUSP12, DUSP14, DYNC2H1, DYNLL1, EAF1, EARS2, ECE2, ECHDC2, ECI1, EDN1, EDN2, EEA1, EEF1AKMT2, EEF2K, EEIG2, EFHD1, EGR4, EHD1, EHD2,
EHD3, EI24, EID2, EID2B, EIF1B, EIF1B-AS1, EIF2B4, EIF2D, EIF2S1, EIF3G, EIF4E2, EIF4EBP3, EIF5B, ELAPOR2, ELAVL4, ELOVL7, EMC9, EML5, ENDOG, ENOSF1, ENOX1, ENPP4, EOMES, EP300, EP400,
EPB41L2, EPDR1, EPN2, EPRS1, ERBB3, ERCC6L2-AS1, ERICH6, ERLIN2, ERMN, ERMP1, ERP29, ESAM, ESS2, ETS2, EXD1, EXD3, EXOG, EXOSC6, EXT2, EXTL3, F13A1, F2R, F5, FA2H, FABP5,
FADS1, FAF1, FAF2, FAM120A, FAM124A, FAM131C, FAM133B, FAM161B, FAM162A, FAM168A, FAM171A2, FAM171B, FAM199X, FAM225A, FAM225B, FAM3C, FAM50B, FAM53B, FAM66B, FAM66D, FAM8A1, FANCA, FANCI, FASN, FBXL13,
FBXL8, FBXO15, FBXO34, FBXO4, FBXO42, FBXO43, FBXO6, FBXO7, FBXW5, FCHO2, FECH, FGD6, FGF8, FGF9, FGFBP2, FHIP2A, FIBP, FITM2, FLNB, FLRT3, FLT3LG, FLYWCH2, FMNL2, FNDC1, FNTB,
FOXA3, FOXN2, FRA10AC1, FRG1, FRG1BP, FRS3, FRY, FSD1L, FSD2, FTSJ3, FUCA1, FUZ, FXN, FXR1, FXR2, FXYD7, FYN, FZD3, GAA, GAB1, GAB2, GALNT14, GALNT16, GALNT4, GAMT,
GAPVD1, GATAD1, GCHFR, GDE1, GDF15, GDPD1, GEM, GEMIN4, GEMIN7, GFM1, GGACT, GGNBP1, GGT7, GHITM, GLB1L3, GLIPR1L2, GLTP, GMCL1, GMDS, GMPS, GNAI1, GNAS, GNPDA1, GOLIM4, GOLPH3,
GOSR1, GOT2, GPCPD1, GPKOW, GPR156, GPR160, GPR176, GPRC5B, GPRIN1, GPSM2, GRAMD1C, GRIK4, GRK2, GRK4, GRM8, GRPR, GSAP, GSE1, GSTA4, GSTP1, GSTZ1, GTPBP10, GUCY1B1, GUCY2EP, GUK1,
GUSBP1, GUSBP4, GXYLT2, GYS1, H1-1, H3C2, H4C4, HACD3, HACL1, HADHA, HADHB, HAUS6, HAUS7, HBQ1, HCG11, HDAC2, HDDC3, HEBP2, HECTD2, HEXIM2, HHEX, HIBCH, HIC1, HIF1AN, HINT1,
HINT3, HIPK3, HLCS, HM13, HMSD, HMX2, HNRNPDL, HNRNPUL1, HOMER3, HOOK2, HPD, HS1BP3, HS3ST1, HSBP1L1, HSD3B7, HSPA2, HSPH1, HTR1E, HTR7, HTT-AS, HYAL3, HYCC2, HYKK, HYOU1, IARS1,
IBA57, IDUA, IER2, IFFO1, IFI27L2, IFT38, IFT46, IFT74, IGBP1, IKZF3, IL10RA, IL12A, IL15RA, IL1RAP, IL6R, IL6ST, INKA2, INO80D, INPP4A, INPP5E, INPP5F, INSIG2, INSYN2B, INTS1, INTS8,
IPO9, IQGAP2, IRAG1-AS1, IRAK2, IRAK4, IRF9, ISM1, ISOC1, ITFG1, ITGA1, ITGA10, ITGAV, ITGB3, ITM2C, ITPK1, ITPKC, IZUMO4, JADE1, JAGN1, JAK2, JDP2, KAT2B, KAT5, KAT6B, KCNC1,
KCNH1, KCNJ11, KCNK5, KCNT1, KCNV1, KCTD12, KCTD17, KCTD18, KCTD6, KDELR1, KDM1A, KDM3B, KHDC4, KHDRBS3, KHK, KIAA0232, KIAA1328, KIF20B, KIF21A, KIF2A, KIF9-AS1, KIFAP3, KIFBP, KIZ, KLHDC2,
KLHL27, KLHL6, KMT2A, KMT2E, KREMEN2, KRI1, KRTCAP2, LAMA3, LAMTOR5, LATS2, LCN8, LCOR, LENG1, LIN54, LIN7B, LIN7C, LIN9, LINC00235, LINC00240, LINC00466, LINC00482, LIX1, LMBR1L, LMBRD1, LMO1,
LMTK2, LPAR1, LPGAT1, LRIF1, LRIG3, LRP10, LRRC20, LRRC36, LRRC42, LRRC59, LRRC71, LRRC8C, LRRC8C-DT, LRRK2, LRRTM3, LRWD1, LSM11, LTB4R, LUC7L2, LXN, MACC1, MALL, MAML2, MAN1A1, MAP2K7,
MAP3K1, MAP3K14, MAP3K20, MAP3K5, MAP4K5, MAP6D1, MAPK14, MAPK1IP1L, MAPK8IP3, MAPKBP1, MAPT, MARCHF3, MARCHF5, MARCHF7, MARVELD2, MAST1, MAT2B, MB, MCFD2, MCIDAS, MCM3AP-AS1, MCM6, MCOLN3, MDM2, MDP1,
MEAF6, MECR, MED25, MED4, MELTF, MELTF-AS1, MEST, MESTIT1, METAP1, METTL2A, METTL2B, METTL5, METTL6, MFSD11, MFSD6, MICAL1, MICAL3, MICALL1, MICU3, MIEN1, MIF4GD, MINDY2, MIPEP, MIR100HG, MIR1281,
MIR1322, MIR138-1, MIR145, MIR148A, MIR152, MIR1538, MIR155HG, MIR1915, MIR2277, MIR31HG, MIR330, MIR3615, MIR3648-1, MIR3661, MIR3939, MIR449C, MIR4515, MIR4697, MIR636, MIR663A, MIS18BP1, MKNK2, MLLT11, MLNR, MMAA,
MND1, MOB1B, MOB3A, MOB3B, MOGS, MORF4L2, MPP2, MPPED2, MREG, MRM1, MRPL11, MRPL23, MRPL34, MRPL38, MRPL39, MRPL58, MRPS2, MRPS31, MRPS33, MS4A15, MTCH2, MTDH, MTERF1, MTF1, MTFMT,
MTG1, MTHFD1L, MTIF2, MTMR6, MTMR9, MUS81, MYBBP1A, MYCBPAP, MYH7B, MYO18A, MYO19, MYO1D, MYO5A, MYSM1, MZT2A, MZT2B, N4BP1, N4BP2, N4BP3, NAA20, NAA80, NABP2, NADK2, NAE1, NAPB,
NBEAL2, NBN, NBPF10, NCAPG2, NCBP2, NCEH1, NCKAP1, NCKIPSD, NCOA3, NCOA4, NCOA5, NCOR1, NDRG1, NDRG3, NDST2, NDST3, NDUFA6, NDUFA7, NDUFAB1, NDUFAF4, NDUFB10, NDUFB11, NDUFB3, NDUFB7, NDUFV1,
NECAP2, NEDD4, NEK5, NEURL3, NFE2L3, NFKBIA, NFKBIL1, NFS1, NFU1, NGFR, NGLY1, NHERF1, NHLRC1, NIP7, NIPAL2, NIPSNAP2, NKIRAS1, NLE1, NLRX1, NMB, NME1-NME2, NMT2, NMU, NMUR1, NOB1,
NOC3L, NOCT, NOD1, NOL11, NOL7, NOL9, NOM1, NOP10, NOXA1, NPNT, NPPC, NPY1R, NR1D2, NR2C1, NR4A3, NRF1, NRG2, NSG2, NSMAF, NSMCE1, NSMCE2, NSMCE4A, NTAN1, NTRK2, NUDT17,
NUP43, NUP85, NUS1, NXPH3, OAF, OCRL, ODAD1, ODAD3, ODAD4, OGFRL1, OMA1, OR2L13, OSBPL6, OSGEPL1, OTUD3, OVCA2, OXR1, OXSM, OXTR, P4HA1, P4HA3, P4HTM, PABPC4, PACC1, PAFAH1B1,
PAFAH2, PAICS, PAIP2, PAK1, PAK6, PALM3, PANK2, PARL, PARM1, PARP1, PARP14, PARP2, PARP3, PBLD, PCCB, PCDHAC1, PCDHGA11, PCDHGA12, PCDHGA2, PCDHGB7, PCDHGC3, PCGF5, PCNA, PCNX1, PCP4,
PCSK5, PDCD11, PDE4A, PDGFD, PDLIM1, PDRG1, PDS5A, PDS5B, PDSS2, PDZD9, PEBP1, PEG10, PELI1, PELI2, PEX1, PFDN4, PFKFB2, PGD, PHAX, PHIP, PHKB, PHTF2, PIAS2, PIERCE2, PIGC,
PIGF, PIGH, PIGO, PIGW, PIK3IP1, PIK3R5, PIN1, PINK1, PIP5K1C, PIR, PKD2L2, PKN2, PKN3, PKNOX2, PLCB3, PLEKHF1, PLEKHJ1, PLK1, PLPP3, PLPP6, PLXNB3, PMPCB, PNPLA4, POFUT1, POFUT3,
POLDIP2, POLDIP3, POLE2, POLM, POLR1F, POLR2C, POLR2D, POLR2H, POLR2J3, POLR2J4, POLR3A, POLR3B, POLR3E, POLR3GL, POMT2, POP1, POU2F1, PPA2, PPAT, PPIF, PPIH, PPIL6, PPM1F, PPP1CA, PPP1CB,
PPP1R14A, PPP1R37, PPP1R3D, PPP1R7, PPP2CB, PPP3CC, PPP6C, PPT1, PRAME, PRCD, PRDM1, PRDM4, PRDX5, PRELID1, PREP, PRICKLE3, PRKAA1, PRKAB2, PRKAG1, PRKAR2B, PRKCG, PRKCQ, PRPF18, PRPF40B, PRPF6,
PRRC2C, PRSS21, PRSS30P, PRSS50, PSMB4, PSMC3IP, PSMD11, PSMD3, PSMD6, PSME3, PTGER1, PTGS2, PTP4A2, PTPN13, PTPRE, PTPRK, PTPRM, PTPRU, PUDP, PUM1, PUS7L, PXDC1, PXK, PXN, PXYLP1,
PYROXD1, QDPR, QRFP, QSOX1, R3HCC1, RAB11A, RAB11FIP2, RAB12, RAB14, RAB1A, RAB21, RAB24, RAB2B, RAB3IP, RAB6A, RABGGTA, RAD51D, RALGAPA1, RANBP9, RAPGEF3, RARS1, RASGRP1, RBM10, RBM15B, RBM17,
RBM19, RBM34, RBM45, RBM47, RBPJ, RCAN2, RCC2, RDX, REEP5, RELT, REPS1, RERE, RERG, RETREG2, REXO2, RFC2, RFFL, RGMB, RGPD8, RGS9, RHOB, RHOBTB3, RHOC, RHOT1, RHOT2,
RIDA, RIMS1, RINT1, RMDN1, RNASEH2A, RNASEH2B, RND3, RNF123, RNF141, RNF144A, RNF146, RNF150, RNF2, RNF214, RNF216, RNF216P1, RNF224, RNF43, RNF6, RNF7, RNLS, ROM1, ROMO1, ROR1, ROR2,
RP9, RP9P, RPGR, RPIA, RPL10A, RPL11, RPL15, RPL23AP82, RPL26, RPL26L1, RPL36, RPL36A, RPL36A-HNRNPH2, RPL38, RPL39L, RPL5, RPLP0, RPP14, RPP40, RPRM, RPS15, RPS20, RPS28, RPS3A, RPS4X,
RRAGA, RRP1, RRS1, RSAD1, RSBN1L, RSF1, RSL24D1, RSPH3, RTN4R, RUBCN, RUBCNL, RUFY2, RUFY4, RUSC2, RWDD3, RWDD4, RYBP, S1PR4, SAAL1, SAE1, SAMD10, SAR1B, SARAF, SCAF8, SCAMP1,
SCAP, SCARA5, SCARNA2, SCARNA20, SCN3A, SCO1, SCO2, SCRN2, SDC1, SDHAP3, SEC14L1, SEC62, SECISBP2L, SELENOT, SELENOV, SELL, SELPLG, SEMA3G, SEMA5B, SEMA6A, SEPTIN2, SEPTIN7P2, SERPINB9, SERTAD2, SERTAD3,
SF3A3, SGCE, SGPL1, SGTA, SH3GL1, SH3GLB1, SH3KBP1, SIRT4, SIRT5, SLAIN2, SLC13A5, SLC14A2, SLC16A1, SLC16A9, SLC19A1, SLC19A2, SLC25A10, SLC25A15, SLC25A22, SLC25A37, SLC25A38, SLC25A4, SLC25A48, SLC25A5-AS1, SLC25A51,
SLC27A2, SLC29A3, SLC2A11, SLC2A5, SLC2A8, SLC30A1, SLC30A5, SLC31A2, SLC35A3, SLC35B1, SLC35B2, SLC35B4, SLC36A1, SLC37A3, SLC37A4, SLC39A1, SLC48A1, SLC60A2, SLC61A1, SLC9A5, SLC9A8, SLTM, SMARCC2, SMARCD1, SMCHD1,
SMCP, SNAPC5, SNHG11, SNHG12, SNHG20, SNHG7, SNORA17A, SNRPD1, SNRPE, SNX10, SNX13, SNX17, SNX19, SNX7, SOAT1, SOCS2, SOCS4, SORL1, SOS1, SPAST, SPATA20, SPATA2L, SPATS2, SPECC1, SPECC1L,
SPEF2, SPG11, SPIN2B, SPINK2, SPOCD1, SPOCK1, SPOPL, SPR, SPRYD7, SRGAP3, SRM, SRP9, SRPK1, SRRM3, SRSF3, SRSF4, SRSF9, SRXN1, SSNA1, ST3GAL5, ST6GALNAC2, STAG1, STAG2, STAM2, STARD10,
STARD7, STAU2, STEAP1, STEAP1B, STEAP2, STIP1, STK4, STOML1, STX11, STXBP3, STYK1, STYX, SUGT1P3, SULF2, SUMF2, SUSD1, SYCE3, SYN1, SYNE2, SYNRG, SYS1, SYTL2, TAB1, TADA2B, TAF12,
TAF1B, TAF1C, TAFA2, TALDO1, TAMM41, TBC1D20, TBC1D25, TBC1D9B, TBL2, TBPL1, TBX1, TBX21, TCL1A, TCTN3, TDP1, TDRD7, TDRKH, TEN1, TEN1-CDK3, TESK2, TET2, TEX22, TEX261, TFAM, TFAP4,
TGFBR2, TGM2, THAP12, THAP2, THAP3, THOC5, THYN1, TIAM1, TIGD4, TIGD7, TIMCC, TIMP2, TIPARP-AS1, TIPRL, TK1, TLCD1, TLE3, TLL2, TLR10, TLR6, TM2D3, TM7SF3, TMBIM1, TMC4, TMC7,
TMCO1, TMCO6, TMED3, TMED8, TMEM106A, TMEM106C, TMEM11, TMEM116, TMEM117, TMEM120A, TMEM134, TMEM150A, TMEM179B, TMEM18, TMEM184A, TMEM205, TMEM208, TMEM221, TMEM229B, TMEM255B, TMEM272, TMEM35B, TMEM44, TMEM65, TMOD4,
TMSB10, TMTC4, TMX1, TMX4, TNFRSF11A, TNFRSF21, TNR, TOM1L1, TOMM20L, TOMM22, TOMM6, TOR2A, TOX4, TP53I11, TPCN1, TPD52L1, TPGS2, TPH2, TPPP3, TPST1, TRA2B, TRADD, TRAF6, TRAM1, TRAPPC11,
TRAPPC5, TRIB2, TRIB3, TRIM14, TRIM37, TRIM41, TRIM52, TRIM61, TRIP13, TRMT2A, TRPC2, TRPC4AP, TSEN2, TSFM, TSLIG3C, TSPAN6, TTC13, TTC33, TTC5, TTC7B, TTLL4, TTPAL, TTYH1, TUBB2A, TUBB4A,
TUBBP5, TUBG1, TUBGCP5, TUBGCP6, TUFM, TUG1, TWSG1, TXNRD1, TYSND1, U2AF1, UBA6, UBA6-DT, UBAC1, UBE2D4, UBE2L6, UBE2O, UBE2Z, UBE3C, UBE3D, UBFD1, UBL7, UBR2, UBR7, UBXN4, ULK2,
ULK3, UNC5B, UNC5CL, UQCRC1, USP15, USP2, USP32, USP38, USP4, USP42, USPL1, UTP23, UTP25, UTP6, VIRMA, VMA12, VPS13A, VPS13C, VPS13D, VPS18, VPS36, VPS37A, VPS37D, VPS4A, VPS8,
VRK2, VTI1A, WASHC5, WBP2, WDFY2, WDHD1, WDR27, WDR33, WDR41, WDR70, WFDC10A, WIF1, WIPF2, WNK1, WRNIP1, XTBD1, XYLB, YDJC, YKT6, YLPM1, YTHDC2, YTHDF2, ZBBX, ZBTB33, ZBTB39,
ZBTB45, ZC3H10, ZC3H12D, ZC3H13, ZC3H14, ZC3H7A, ZC3H7B, ZC3HAV1, ZC4H2, ZCCHC4, ZDHHC1, ZDHHC18, ZDHHC5, ZDHHC6, ZEB2, ZFAND5, ZFC3H1, ZFP36L1, ZFYVE19, ZFYVE28, ZNF114, ZNF133, ZNF140, ZNF180, ZNF205-AS1,
ZNF212, ZNF219, ZNF221, ZNF25, ZNF256, ZNF266, ZNF268, ZNF280C, ZNF282, ZNF341, ZNF346, ZNF354A, ZNF385A, ZNF398, ZNF425, ZNF548, ZNF554, ZNF555, ZNF568, ZNF589, ZNF593, ZNF594, ZNF607, ZNF611, ZNF638,
ZNF639, ZNF674, ZNF691, ZNF697, ZNF746, ZNF75A, ZNF765, ZNF767P, ZNF783, ZNF786, ZNF805, ZNF814, ZNF815P, ZNHIT6, ZRANB2, ZSCAN12, ZSWIM7
